Organism: Homo sapiens
Source: MSigDB 2026.2.Hs, GO molecular function

Members (615):
ADA2, ADCYAP1, ADH7, ADIPOQ, ADM, ADM2, ADM5, AGRN, AGRP, AGT, AGTR2, AIMP1, ALKAL1, ALKAL2, ALKBH1, AMBN, AMELX, AMH, ANG, ANGPT1, ANGPT2, ANGPT4, ANGPTL3, ANGPTL8, APELA,
APLN, APOA1, APOA2, APOB, APOE, APP, AREG, ARTN, ASIP, AVP, BAG6, BDNF, BGLAP, BMP10, BMP15, BMP2, BMP3, BMP4, BMP5, BMP6, BMP7, BMP8A, BMP8B, BTC, C1QA,
C1QB, C1QC, C1QTNF12, C1QTNF2, C1QTNF5, C1QTNF7, C1QTNF8, C1QTNF9, C1QTNF9B, C3, C5, CALCA, CALCB, CARTPT, CBLN1, CBLN2, CCK, CCL1, CCL11, CCL13, CCL14, CCL15, CCL16, CCL17, CCL18,
CCL19, CCL2, CCL20, CCL21, CCL22, CCL23, CCL24, CCL25, CCL26, CCL27, CCL28, CCL3, CCL3L3, CCL4, CCL4L2, CCL5, CCL7, CCL8, CCN3, CD274, CD40LG, CD48, CD58, CD70, CD72,
CD80, CD86, CDC42EP2, CDK5, CDNF, CER1, CGA, CGB1, CGB2, CGB3, CGB7, CHGB, CHLSN, CKLF, CLCF1, CLEC11A, CLEC12A, CLEC12B, CLEC2A, CLEC2B, CLEC2D, CLU, CMTM1, CNTF, CNTFR,
COLEC10, CORT, CR2, CRH, CRIPTO, CRIPTO3, CRLF1, CSF1, CSF2, CSF3, CSH1, CSH2, CSHL1, CSPG5, CTF1, CTSG, CX3CL1, CXCL1, CXCL10, CXCL11, CXCL12, CXCL13, CXCL14, CXCL16, CXCL17,
CXCL2, CXCL3, CXCL5, CXCL6, CXCL8, CXCL9, DAND5, DEFB103A, DEFB103B, DEFB104A, DEFB104B, DEFB109B, DEFB110, DEFB114, DEFB130A, DEFB130B, DEFB133, DEFB4A, DGKQ, DHH, DKK1, DKK2, DKK3, DKK4, DKKL1,
DLL1, DLL4, DPP4, DUT, ECRG4, EDA, EDN1, EDN2, EDN3, EFNA1, EFNA5, EFNB2, EGF, EMILIN1, ENDOU, ENG, ENHO, EPGN, EPHA7, EPO, EREG, ERFE, ESR2, F2, F2RL2,
FAM3A, FAM3B, FAM3C, FAM3D, FASLG, FBN1, FBN2, FBN3, FGF1, FGF10, FGF11, FGF12, FGF13, FGF14, FGF16, FGF17, FGF18, FGF19, FGF2, FGF20, FGF21, FGF22, FGF23, FGF3, FGF4,
FGF5, FGF6, FGF7, FGF8, FGF9, FGL1, FKBP1A, FLRT2, FLRT3, FLT3LG, FN1, FSHB, FST, GAL, GALP, GAS6, GAST, GCG, GDF1, GDF10, GDF11, GDF15, GDF2, GDF3, GDF5,
GDF6, GDF7, GDF9, GDNF, GH1, GH2, GHRH, GHRL, GIP, GKN1, GNRH1, GNRH2, GPHA2, GPHB5, GPNMB, GPR15LG, GREM1, GREM2, GRID1, GRID2, GRN, GRP, GUCA2A, HAMP, HBEGF,
HCRT, HGF, HLA-C, HLA-E, HMGB1, HMGB2, HSPA1A, HSPA8, IAPP, ICAM1, ICAM2, ICAM3, ICAM4, ICAM5, ICOSLG, IFNA1, IFNA10, IFNA14, IFNA16, IFNA17, IFNA2, IFNA21, IFNA4, IFNA5, IFNA6,
IFNA7, IFNA8, IFNB1, IFNE, IFNG, IFNK, IFNL1, IFNL2, IFNL3, IFNL4, IFNW1, IGF1, IGF2, IGFBP5, IGFBP7, IGFBPL1, IGSF1, IHH, IL10, IL11, IL12A, IL12B, IL13, IL15, IL16,
IL17A, IL17B, IL17C, IL17D, IL17F, IL18, IL18BP, IL19, IL1A, IL1B, IL1RN, IL2, IL20, IL22, IL23A, IL24, IL25, IL26, IL3, IL31, IL33, IL36A, IL36B, IL36G, IL36RN,
IL37, IL38, IL4, IL5, IL6, IL6ST, IL7, IL9, INHA, INHBA, INHBB, INHBC, INHBE, INS, INS-IGF2, INSL3, INSL4, INSL5, INSL6, ITPRIPL1, IZUMO1, JAG1, JAG2, JAK2, KAZALD1,
KISS1, KITLG, KNG1, LACRT, LAMA1, LAMA5, LAMB1, LAMC1, LEFTY1, LEFTY2, LEP, LGALS1, LGALS3, LGALS9, LGI1, LHB, LIF, LIFR, LILRB4, LRPAP1, LTA, LTB, LY6E, LY6G6D, LY6H,
LY6S, LYN, LYNX1, LYPD1, LYPD6, LYPD6B, MANF, MDK, METRN, METRNL, MICA, MICOS10-NBL1, MIF, MLN, MMRN1, MMRN2, MRAP, MRAP2, MSTN, NAMPT, NBL1, NCR3LG1, NDP, NECTIN2, NECTIN4,
NENF, NGF, NMB, NMU, NODAL, NPFF, NPPA, NPPB, NPPC, NPS, NPVF, NPY, NRG1, NRG3, NRG4, NRTN, NRXN1, NRXN3, NTF3, NTF4, NTS, NXNL1, OSGIN1, OSGIN2, OSM,
OSTN, OXT, P2RY1, PARK7, PATE1, PATE4, PCSK1N, PCSK9, PDCD1LG2, PDE4D, PDGFA, PDGFB, PDGFC, PDGFD, PDYN, PECAM1, PENK, PF4, PF4V1, PGF, PGLYRP1, PLAU, PMCH, PMCHL2, PNOC,
POMC, PPBP, PPY, PRKCE, PRL, PRLH, PRRT1, PSCA, PSPN, PTH, PTHLH, PTK2B, PTN, PTPRB, PVR, PXDN, PYY, PYY3, QRFP, RABEP1, RABEP2, RAET1E, RAET1G, RAET1L, RAMP3,
REG1A, REG1B, REG3A, REG3G, RELN, RETN, RETNLB, RLN1, RLN2, RLN3, S100A4, SCG2, SCGB3A1, SCT, SECTM1, SELPLG, SEMA3A, SEMA3B, SEMA3C, SEMA3D, SEMA3E, SEMA3F, SEMA3G, SEMA4A, SEMA4B,
SEMA4C, SEMA4D, SEMA4F, SEMA4G, SEMA5A, SEMA5B, SEMA6A, SEMA6B, SEMA6C, SEMA6D, SEMA7A, SFRP2, SHH, SLIT2, SLURP1, SLURP2, SPDYE11, SPX, SRC, SST, STC1, STC2, TAC1, TAC3, TAC4,
TAFA1, TAFA2, TAFA3, TAFA4, TAFA5, TGFA, TGFB1, TGFB2, TGFB3, THPO, TIMP1, TMEM35A, TNF, TNFRSF11B, TNFRSF14, TNFSF10, TNFSF11, TNFSF12, TNFSF13, TNFSF13B, TNFSF14, TNFSF15, TNFSF4, TOR2A, TRH,
TSHB, TSLP, UCHL1, UCN, UCN2, UCN3, ULBP1, ULBP2, ULBP3, UTS2, VEGFA, VEGFB, VEGFC, VEGFD, VGF, VIP, WFIKKN1, WFIKKN2, WNT1, WNT10A, WNT10B, WNT11, WNT16, WNT2, WNT2B,
WNT3, WNT3A, WNT4, WNT5A, WNT5B, WNT6, WNT7A, WNT7B, WNT8A, WNT8B, WNT9A, WNT9B, XCL1, XCL2, ZP3

Gene list: GOMF_SIGNALING_RECEPTOR_REGULATOR_ACTIVITY
signaling receptor regulator activity
Exact source: GO:0030545
